# DIETHANOLAMINE

Organism: Homo sapiens
Source: DSigDB
Evidence: ChEMBL activity

Targets (1):
- HSD17B10 (hydroxysteroid 17-beta dehydrogenase 10): Potency 31622.8 nM
